STX2 (Homo sapiens): relations recorded in curated interaction databases

STX2 interacts with AARD (IntAct/BioGRID) [PMID 32296183]; ABI3 (IntAct/BioGRID) [PMID 32296183]; ANKRD46 (IntAct/BioGRID) [PMID 32296183]; APOL2 (IntAct/BioGRID) [PMID 32296183]; ATG16L1 (BioGRID) [PMID 29360461]; BET1 (IntAct/BioGRID) [PMID 32296183]; BLOC1S2 (IntAct/BioGRID) [PMID 32296183]; CD53 (IntAct/BioGRID) [PMID 32296183]; CD9 (IntAct) [PMID 26686862]; CDC23 (IntAct/BioGRID) [PMID 32296183]; CDK7 (BioGRID) [PMID 36042349]; CERS6 (BioGRID) [PMID 33961781]; CERT1 (IntAct/BioGRID) [PMID 32296183]; CFTR (IntAct) [PMID 36012204]; CLTC (BioGRID) [PMID 29360461]; CPLX2 (HPRD) [PMID 10777504]; CTSA (BioGRID) [PMID 32296183]; CYBC1 (IntAct/BioGRID) [PMID 32296183]; EBAG9 (IntAct/BioGRID) [PMID 32296183]; ELAVL1 (BioGRID) [PMID 19322201]; ENO1 (BioGRID) [PMID 22658674]; ENTPD3 (IntAct/BioGRID) [PMID 32296183]; FGA (IntAct/BioGRID) [PMID 32296183]; GET1 (IntAct/BioGRID) [PMID 32296183]; GIMAP5 (IntAct/BioGRID) [PMID 32296183].
STX2 interacts with KCNK3 (IntAct) [PMID 36012204]; MIP (IntAct/BioGRID) [PMID 32296183]; MOV10 (BioGRID) [PMID 22658674]; MRPL11 (IntAct/BioGRID) [PMID 32296183]; MTG1 (IntAct/BioGRID) [PMID 32296183]; NAPB (IntAct/BioGRID) [PMID 32296183]; NINJ2 (IntAct/BioGRID) [PMID 32296183]; NSF (BioGRID) [PMID 35271311]; NXF1 (BioGRID) [PMID 22658674]; PCGF2 (IntAct/BioGRID) [PMID 32296183]; PLN (IntAct/BioGRID) [PMID 32296183]; PLPP4 (IntAct/BioGRID) [PMID 32296183]; PTP4A2 (BioGRID) [PMID 36300783]; RMDN3 (IntAct/BioGRID) [PMID 32296183]; RNF4 (IntAct/BioGRID) [PMID 32296183]; RTP2 (IntAct/BioGRID) [PMID 32296183]; SEC22A (IntAct/BioGRID) [PMID 32296183]; SEC22B (IntAct/BioGRID) [PMID 32296183]; SERP1 (IntAct/BioGRID) [PMID 32296183]; SLC18A1 (IntAct/BioGRID) [PMID 32296183]; SNAP23 (BioGRID) [PMID 8663154, 9168999, 10820264, 12651853, 12828989, 29360461]; SNAP25 (BioGRID/HPRD) [PMID 7768895, 8663154, 9168999]; SNAP29 (IntAct/BioGRID) [PMID 32296183]; STRIT1 (IntAct) [PMID 32296183]; STX12 (IntAct/BioGRID) [PMID 32296183].
STX2 interacts with STX16 (IntAct/BioGRID) [PMID 32296183]; STX1A (IntAct/BioGRID) [PMID 32296183]; STX1B (IntAct/BioGRID) [PMID 32296183]; STX3 (IntAct/BioGRID) [PMID 32296183]; STX4 (IntAct/BioGRID) [PMID 32296183]; STX5 (IntAct/BioGRID) [PMID 32296183]; STX6 (IntAct/BioGRID) [PMID 32296183]; STX7 (IntAct/BioGRID) [PMID 32296183]; STX8 (IntAct/BioGRID) [PMID 32296183]; STXBP1 (BioGRID/HPRD) [PMID 9045631, 12773094, 24700782, 35271311]; STXBP2 (BioGRID/HPRD) [PMID 9045631, 35271311]; STXBP3 (BioGRID) [PMID 12773094]; STXBP5L (IntAct/BioGRID) [PMID 32296183]; SYT1 (BioGRID) [PMID 10397765]; SYT4 (HPRD) [PMID 10397765]; SYT7 (HPRD) [PMID 7791877]; SYTL4 (BioGRID) [PMID 24700782]; TMEM120A (IntAct/BioGRID) [PMID 32296183]; TMEM120B (IntAct/BioGRID) [PMID 32296183]; TSPAN8 (IntAct/BioGRID) [PMID 32296183]; UBE2I (BioGRID) [PMID 32296183]; UNC13B (HPRD) [PMID 8999968]; VAMP2 (IntAct/BioGRID) [PMID 12828989, 29360461, 32296183]; VAMP3 (IntAct/BioGRID) [PMID 12828989, 24373201, 32296183]; VAMP5 (IntAct/BioGRID) [PMID 32296183].
STX2 interacts with VAMP8 (BioGRID) [PMID 12828989, 29360461]; VAPB (BioGRID) [PMID 12651853]; VTI1B (IntAct/BioGRID) [PMID 32296183]; ZCCHC12 (IntAct/BioGRID) [PMID 32296183]; ZFPL1 (IntAct/BioGRID) [PMID 32296183]; ZNF785 (IntAct/BioGRID) [PMID 32296183].
STX2 is in a complex with SNAP23 (CORUM) [PMID 10648404].